Organism: Gallus gallus
Source: Gene Ontology annotations
Aspect: molecular function
Evidence codes: IBA biological aspect of ancestor; IEA electronic annotation

Genes annotated directly (1):
- THG1L: enables, IEA; IBA

GO term: tRNA guanylyltransferase activity
Catalysis of the posttranscriptional addition of a guanyl residue to the 5' end of a tRNA molecule; observed for His tRNAs.
Identifier: GO:0008193
Parent terms: is a RNA guanylyltransferase activity; is a catalytic activity, acting on a tRNA
